Compound: S-Hydroxycysteine
Species: Homo sapiens
Database: DSigDB
Evidence: Therapeutic Target Database

Inhibitor (4):
- C3 (complement C3)
- CDC25B (cell division cycle 25B)
- PTPN1 (protein tyrosine phosphatase non-receptor type 1)
- SRC (SRC proto-oncogene, non-receptor tyrosine kinase)
